Organism: Homo sapiens
Source: Rat Genome Database disease ontology annotations
Evidence codes: EXP inferred from experiment; IAGP association of genotype and phenotype

Genes annotated directly (1):
- KCNC3 (potassium voltage-gated channel subfamily C member 3): EXP from CTD; IAGP from ClinVar; IAGP from OMIM; 4 more

Disease: spinocerebellar ataxia 13
An autosomal dominant cerebellar ataxia that is characterized by developmental delay, ataxia, myoclinic jerks, dysarthria, dysphagia and seizure, and has material basis in mutation in the KCNC3 gene.
Identifier: DOID:0050963
Synonyms: autosomal dominant cerebellar ataxia with mental retardation; KCNC3-related condition; SCA13; spinocerebellar ataxia type 13
Parent terms: is a autosomal dominant cerebellar ataxia
